Organism: Homo sapiens
Source: Enrichr library PhenGenI Association 2021
Set type: genes mapped to variants associated with a trait
Resource: https://www.ncbi.nlm.nih.gov/gap/phegeni

Genes (15):
- ARF4P5 (ARF GTPase 4 pseudogene 5)
- ASTN2 (astrotactin 2)
- C4orf54 (chromosome 4 open reading frame 54)
- CLMN (calmin)
- FHOD3 (formin homology 2 domain containing 3)
- LOC101928471
- LOC102606465
- MIR4432 (microRNA 4432)
- MYT1L (myelin transcription factor 1 like)
- PXDN (peroxidasin)
- RNA5SP94 (RNA, 5S ribosomal pseudogene 94)
- RNF144A (ring finger protein 144A)
- SHISA9 (shisa family member 9)
- SOX5 (SRY-box transcription factor 5)
- ST13P20 (ST13, Hsp70 interacting protein pseudogene 20)

Set: Perphenazine
